GO term: negative regulation of the force of heart contraction
Species: Bos taurus
Database: Gene Ontology annotations
Description: Any process that decreases the force of heart muscle contraction.
Identifier: GO:0098736
Parent terms: is a regulation of the force of heart contraction
Aspect: biological process
Evidence codes: IEA electronic annotation

Genes annotated directly (1):
- ATP2B4 (ATPase plasma membrane Ca2+ transporting 4): involved in, IEA
